# cell leading edge

Organism: Sus scrofa
Source: Gene Ontology annotations
Aspect: cellular component
Evidence codes: IBA biological aspect of ancestor; IEA electronic annotation; ISS sequence or structural similarity

The area of a motile cell closest to the direction of movement.

Genes annotated directly (6):
- AAK1 (AP2 associated kinase 1): located in, ISS
- SCRIB (scribble planar cell polarity protein): colocalizes with, IEA
- CDC42 (cell division cycle 42): is active in, IEA
- DOCK8 (dedicator of cytokinesis 8): is active in, IBA | located in, IEA
- DPP9 (dipeptidyl peptidase 9): part of, IEA
- SHTN1 (shootin 1): is active in, IBA | located in, IEA

Genes annotated directly: located in, IEA (31):
TUBG2 FSCN1 ABL1 ARPC2 ABI1 DUOX1 PPP1R21 DCTN1 DUOXA2 IQGAP1 EPB41L5 CDC42BPG CAPRIN1 JMY ARF1 PAFAH1B1 KDF1 HDAC6 LDB1 CORO1A DDX3X MYH9 PHLDB2 CARMIL1 FIGNL2
A0A4X1T5V1 CXCR4 PABPC1 SH3BP1 CCDC88A GBF1

Further genes annotated to more specific terms (252):
NME1, SHISA7, GABRA1, ITSN1, BAIAP2, ICAM5, NCKAP1, TRPV1, TLR4, TLN2, AVIL, ERBB2, ARAP1, ITGB1, SWAP70, CTTN, ARPIN, ARHGEF2, NRBP1, PDLIM7, VIL1, PLEKHH2, EZR, LOC110259331, KCNC4,
GDPD2, IQGAP2, EPS8L1, LAMP5, RAB13, TESC, APC, GABRG3, RINL, LOC110255205, ANGPTL3, TSC1, KCNC3, CIB3, CAPG, FRMD4B, A0A287BRC5, KITLG, CTNNB1, DUSP22, MYO6, GABRA6, SORBS2, SH2B2, ARHGAP31,
DIAPH1, ARHGEF6, ACTA1, KIF18A, PTK6, CTNNA3, APC2, BMX, ITGB3, SYNJ2, ASAP3, GABRA4, MYO5A, KANK1, DBNL, ARHGEF7, PSTPIP1, PIP5K1A, ROCK1, FGD2, OBSCN, PHACTR4, C2CD5, FGR, ITGAV,
ILK, APPL2, CFL1, SH3YL1, PEAR1, SAMSN1, GABRA3, VAMP7, BRK1, NF2, CAPZB, LOC100516957, ANTXR1, SNX2, ITGB1BP1, A0A8D1E428, IFIT5, MYO1G, KPTN, SHISA8, ARPC5, PTPRJ, AKAP5, MYO1C, ARHGAP18,
ABLIM1, MYLK, DPP4, SPTBN1, PDPN, NME2, RIGI, CDH2, RAPGEF3, RAP2A, MYO9B, PKN2, PPP6R1, GABRA5, LOC110256054, GABRG1, FER, ABI2, JCAD, MTMR9, ADAM17, VASP, MTMR14, ABITRAM, RHOA,
PLCE1, TLN1, MACF1, PDLIM4, TUBB3, ITGA5, FAM89B, ATP6AP2, STX2, LIMA1, DGKZ, FLOT1, PACSIN2, EFHD2, CDC42BPB, RAP2B, INPPL1, PSD3, SHISA9, DLC1, ACTB, CLRN1, MKLN1, CD2AP, EPHA2,
CARMIL3, SH3RF1, CHRNA7, AMOT, PSD2, CD44, PTK2B, IGF2BP1, WASF3, S100A6, CSPG4, HIP1R, SNX1, CIB4, CYTH3, WASF1, HAX1, SCYL3, ABCA7, STX4, PTPN13, PLCG2, PLEK2, PTPRM, CLCN2,
PLCG1, CDH1, AMPH, ROBO2, PLEKHO1, PSD, SRGAP2, KCNC1, KCNB1, RSL1D1, NEDD9, ATP6V1B2, GPER1, RAB40B, AIF1L, TWF2, ARF6, TNFRSF12A, KCNC2, CARMIL2, FAP, ABLIM3, FAM3D, CORO1C, RASA1,
PDGFRB, EEF1A1, ENAH, P4HB, PODXL, LOC100621521, AMOTL1, PARVB, CDK6, ARF4, PACSIN1, ARHGAP44, EPS8L2, CDC42BPA, PALLD, LOC100518417, SCIMP, SGCE, PLXND1, RASGRP2, GABRE, FGD1, WIPF1, SRC, EPS8,
KNSTRN, WWC1, MPP2, AIF1, PLA2G4F, FLOT2, USH2A, RAB5A, MTM1, PPP1R9B, ADGRV1, TRPM7, SPRY2, ADGRE3, INPP5J, ARAP3, LIMK1, STMN2, PDXP, CIB1, SH3BGRL3, MYO10, RIPOR2, RNH1, DAGLA,
WASF2, SYNE2

Identifier: GO:0031252
Synonyms: front of cell; leading edge of cell
Parent terms: is a cellular anatomical structure
Child terms with annotated genes: ruffle (126); lamellipodium (143); leading edge membrane (117); leading edge of lamellipodium (2)
